Organism: Mus musculus
Source: Alliance of Genome Resources disease annotations
Evidence codes: IEA electronic annotation

Associated genes (1):
- Gabbr2 (gamma-aminobutyric acid type B receptor subunit 2): implicated via orthology, IEA based on GABBR2 (Hsa)

Disease: developmental and epileptic encephalopathy 59
A developmental and epileptic encephalopathy characterized by severe global developmental delay and onset of seizures in the first months of life that has material basis in heterozygous mutation in the GABBR2 gene on chromosome 9q22.
Identifier: DOID:0080291
Synonyms: DEE59; early infantile epileptic encephalopathy 59; EIEE59
Parent terms: is a early infantile epileptic encephalopathy; is a autosomal dominant disease; is a developmental and epileptic encephalopathy
